Disease: leukemia
Species: Homo sapiens
Database: DisGeNET, curated associations
UMLS: C0023418
Class: Neoplastic Process

Associated genes (55):
- ATM (ATM serine/threonine kinase): score 0.90; CGI, GENOMICS_ENGLAND; 1 papers
- FANCD2 (FA complementation group D2): score 0.62; CGI, GENOMICS_ENGLAND; 1 papers
- BLM (BLM RecQ like helicase): score 0.61; CGI, GENOMICS_ENGLAND; 1 papers
- FANCC (FA complementation group C): score 0.61; CGI, GENOMICS_ENGLAND; 1 papers
- FANCA (FA complementation group A): score 0.60; CGI, GENOMICS_ENGLAND; 1 papers
- FANCE (FA complementation group E): score 0.60; CGI, GENOMICS_ENGLAND; 1 papers
- FANCG (FA complementation group G): score 0.60; CGI, GENOMICS_ENGLAND; 1 papers
- FANCF (FA complementation group F): score 0.51; CGI, GENOMICS_ENGLAND; 1 papers
- NRAS (NRAS proto-oncogene, GTPase): score 0.50; UNIPROT; 0 papers
- BRIP1 (BRCA1 interacting DNA helicase 1): score 0.50; CGI, GENOMICS_ENGLAND; 1 papers
- BRAF (B-Raf proto-oncogene, serine/threonine kinase): score 0.49; GENOMICS_ENGLAND; 0 papers
- CCND1 (cyclin D1): score 0.40; CTD; 1 papers
- CDKN2A (cyclin dependent kinase inhibitor 2A): score 0.40; UNIPROT; 0 papers
- CSF3R (colony stimulating factor 3 receptor): score 0.40; CGI; 0 papers
- ERG (ETS transcription factor ERG): score 0.40; CTD; 1 papers
- GSTM1 (glutathione S-transferase mu 1): score 0.40; CTD; 2 papers
- MSH6 (mutS homolog 6): score 0.40; UNIPROT; 0 papers
- IL2 (interleukin 2): score 0.40; CTD; 1 papers
- JAK2 (Janus kinase 2): score 0.40; CTD; 1 papers
- KMT2A (lysine methyltransferase 2A): score 0.40; CTD; 2 papers
- PTEN (phosphatase and tensin homolog): score 0.40; CTD; 1 papers
- PTPN11 (protein tyrosine phosphatase non-receptor type 11): score 0.40; CTD; 1 papers
- STAT3 (signal transducer and activator of transcription 3): score 0.40; GENOMICS_ENGLAND; 0 papers
- WT1 (WT1 transcription factor): score 0.40; CTD; 1 papers
- TNFSF10 (TNF superfamily member 10): score 0.40; CTD; 1 papers
- PRAME (PRAME nuclear receptor transcriptional regulator): score 0.40; CTD; 1 papers
- SETD2 (SET domain containing 2, histone lysine methyltransferase): score 0.39; CTD; 1 papers
- ESR1 (estrogen receptor 1): score 0.37; CTD; 1 papers
- TOP2A (DNA topoisomerase II alpha): score 0.35; CTD; 1 papers
- HP (haptoglobin): score 0.34; CTD; 1 papers
- LIG4 (DNA ligase 4): score 0.34; UNIPROT; 0 papers
- NF1 (neurofibromin 1): score 0.34; CGI; 0 papers
- PLK1 (polo like kinase 1): score 0.34; CTD; 1 papers
- FOXM1 (forkhead box M1): score 0.32; CTD; 1 papers
- MGMT (O-6-methylguanine-DNA methyltransferase): score 0.32; CTD; 1 papers
- CFLAR (CASP8 and FADD like apoptosis regulator): score 0.32; CTD; 1 papers
- KMT2E (lysine methyltransferase 2E (inactive)): score 0.32; CTD; 1 papers
- BIRC2 (baculoviral IAP repeat containing 2): score 0.31; CTD; 1 papers
- AR (androgen receptor): score 0.31; CTD; 1 papers
- FGF1 (fibroblast growth factor 1): score 0.31; CTD; 1 papers
- PRF1 (perforin 1): score 0.31; CGI; 0 papers
- STAG2 (STAG2 cohesin complex component): score 0.31; CGI; 0 papers
- DDIT4 (DNA damage inducible transcript 4): score 0.31; CTD; 1 papers
- SMPD3 (sphingomyelin phosphodiesterase 3): score 0.31; CTD; 1 papers
- BIRC3 (baculoviral IAP repeat containing 3): score 0.30; CTD; 1 papers
- AQP9 (aquaporin 9): score 0.30; CTD; 1 papers
- BAD (BCL2 associated agonist of cell death): score 0.30; CTD; 1 papers
- PRKCZ (protein kinase C zeta): score 0.30; CTD; 1 papers
- NCOA3 (nuclear receptor coactivator 3): score 0.30; CTD; 2 papers
- BAP1 (BRCA1 associated deubiquitinase 1): score 0.30; CTD; 1 papers
- SPHK1 (sphingosine kinase 1): score 0.30; CTD; 1 papers
- GSTO1 (glutathione S-transferase omega 1): score 0.30; CTD; 1 papers
- SYNCRIP (synaptotagmin binding cytoplasmic RNA interacting protein): score 0.30; CTD; 1 papers
- PPP1R13L (protein phosphatase 1 regulatory subunit 13 like): score 0.30; CTD; 1 papers
- LINC00977 (long independently transcribed non-coding RNA 977): score 0.30; CTD; 1 papers
